# NDD1 (Ndd1p)

Organism: Saccharomyces cerevisiae
Source: TFLink, small- and large-scale evidence

Targets (100):
- ECM33 (Ecm33p)
- SFL1 (Sfl1p)
- ENV9 (Env9p)
- RAX2 (Rax2p)
- SFG1 (Sfg1p)
- LSB6 (1-phosphatidylinositol 4-kinase LSB6)
- SLM4 (Slm4p)
- PMP1 (proteolipid ATPase)
- RSF2 (Rsf2p)
- SEC61 (translocon subunit SEC61)
- SUR7 (Sur7p)
- IRC8 (Irc8p)
- EKI1 (bifunctional choline kinase/ethanolamine kinase EKI1)
- CDC5 (polo kinase CDC5)
- MTQ2 (S-adenosylmethionine-dependent methyltransferase)
- ALK1 (protein kinase ALK1)
- CLB3 (B-type cyclin CLB3)
- CDC20 (ubiquitin-protein transferase activating protein CDC20)
- CHS2 (chitin synthase CHS2)
- CLN1 (cyclin CLN1)
- RUP1 (Rup1p)
- MIT1 (Mit1p)
- YRF1-2 (Y' element ATP-dependent helicase protein 1 copy 2)
- IGD1 (Igd1p)
- UIP5 (Uip5p)
- CWP2 (Cwp2p)
- JSN1 (Jsn1p)
- SAP185 (Sap185p)
- DFR1 (dihydrofolate reductase)
- NUM1 (Num1p)
- MCR1 (cytochrome-b5 reductase)
- CIS3 (Cis3p)
- GPD1 (glycerol-3-phosphate dehydrogenase (NAD(+)) GPD1)
- BNS1 (Bns1p)
- ICP55 (aminopeptidase)
- UTH1 (SUN family protein UTH1)
- MRH1 (Mrh1p)
- HST3 (NAD-dependent histone deacetylase HST3)
- SEN2 (tRNA splicing endonuclease subunit SEN2)
- SFB3 (Sfb3p)
- RPA34 (DNA-directed RNA polymerase I subunit RPA34)
- DBF2 (serine/threonine-protein kinase DBF2)
- COT1 (metal cation transporter COT1)
- FRK1 (protein kinase FRK1)
- BUD4 (Bud4p)
- TRA1 (histone acetyltransferase TRA1)
- RPL26A (60S ribosomal protein uL24 RPL26A)
- SWI5 (DNA-binding transcription factor SWI5)
- CLB2 (B-type cyclin CLB2)
- KIN4 (putative serine/threonine protein kinase KIN4)
- SEC59 (dolichol kinase)
- RCF2 (Rcf2p)
- MDM30 (SCF ubiquitin ligase complex subunit MDM30)
- SCO1 (Cu-binding protein SCO1)
- RPL33A (60S ribosomal protein eL33 RPL33A)
- AIM32 (Aim32p)
- PRT1 (translation initiation factor eIF3 core subunit b)
- PGA3 (cytochrome-b5 reductase)
- MMR1 (Mmr1p)
- GPH1 (glycogen phosphorylase)
- SHB17 (sedoheptulose-bisphosphatase)
- CLB1 (B-type cyclin CLB1)
- MFA2 (mating pheromone a)
- YHP1 (Yhp1p)
- HCM1 (Hcm1p)
- RPL7B (60S ribosomal protein uL30 RPL7B)
- ASE1 (Ase1p)
- SRL1 (Srl1p)
- GSH1 (glutamate--cysteine ligase)
- OCA2 (Oca2p)
- PPN1 (endopolyphosphatase)
- SMI1 (Smi1p)
- PMA1 (H(+)-exporting P2-type ATPase PMA1)
- MRPL4 (mitochondrial 54S ribosomal protein uL29m MRPL4)
- TDH1 (glyceraldehyde-3-phosphate dehydrogenase (phosphorylating) TDH1)
- ATG26 (sterol 3-beta-glucosyltransferase)
- KGD2 (dihydrolipoyl transsuccinylase)
- AIM20 (Aim20p)
- MTC6 (Mtc6p)
- MIX17 (Mix17p)
- BUD22 (Bud22p)
- SKN1 (beta-glucan synthesis-associated protein SKN1)
- SLY1 (syntaxin-binding protein)
- PRY1 (sterol-binding protein)
- OCA5 (Oca5p)
- BRP1 (Brp1p)
- CLN2 (cyclin CLN2)
- ZWF1 (glucose-6-phosphate dehydrogenase)
- NCE102 (Nce102p)
- CSR1 (Csr1p)
- PAH1 (phosphatidate phosphatase PAH1)
- VPS55 (Vps55p)
- EXG1 (glucan 1,3-beta-glucosidase)
- SUE1 (Sue1p)
- ERG25 (methylsterol monooxygenase)
- SPO12 (Spo12p)
- RPS22B (40S ribosomal protein uS8 RPS22B)
- ACE2 (DNA-binding transcription factor ACE2)
- KIN3 (serine/threonine protein kinase KIN3)
- WSC4 (Wsc4p)
